FCGRT
Homo sapiens, miEAA, NPInter mature

microRNAs (5):
hsa-miR-541-3p, hsa-miR-4280, hsa-miR-4257, hsa-miR-135b-3p, hsa-miR-759
